proteinogenic amino acid metabolic process
Homo sapiens, Harmonizome dataset GO Biological Process Annotations 2025

Link: http://amigo.geneontology.org/amigo/term/GO:0170039
Set type: biological process
Association: gene-biological process associations from curated gene annotations
Measurement: association by literature curation

Genes (13):
BAAT, SRR, HECA, ASPNAT, RIMKLA, GLYAT, RIMKLB, LOC102724560, SHMT1, PSPH, AGXT, SHMT2, ASPG
